Disease: NEURODEVELOPMENTAL DISORDER WITH INTENTION TREMOR, PYRAMIDAL SIGNS, DYSPRAXIA, AND OCULAR ANOMALIES
Species: Rattus norvegicus
Database: Rat Genome Database disease ontology annotations
Description: This disease is an autosomal recessive multiple congenital anomaly syndrome characterized by mild to moderate intellectual disability, dysmorphic facial features, intention tremor, dyspraxia, and vertical strabismus .
Identifier: DOID:9004088
Synonyms: NEDITPO
Parent terms: is a apraxia; is a Tremor; is a Neurodevelopmental Disorders; is a Eye Abnormalities
Evidence codes: ISO sequence orthology

Genes annotated directly (1):
- Smg9 (SMG9 nonsense mediated mRNA decay factor): ISO from ClinVar; ISO from OMIM
